TG(18:1(11Z)/20:3(5Z,8Z,11Z)/18:4(6Z,9Z,12Z,15Z))
Homo sapiens, Harmonizome dataset HMDB Metabolites of Enzymes

Link: http://www.hmdb.ca/metabolites/HMDB49339
Set type: metabolite
Association: protein-metabolite associations by manual literature curation
Measurement: association by literature curation

Genes (34):
- PNPLA4 (patatin like domain 4, phospholipase and triacylglycerol lipase)
- PNLIPRP2 (pancreatic lipase related protein 2 (gene/pseudogene))
- LIPF (lipase F, gastric type)
- MOGAT2 (monoacylglycerol O-acyltransferase 2)
- MOGAT3 (monoacylglycerol O-acyltransferase 3)
- PNPLA3 (patatin like domain 3, 1-acylglycerol-3-phosphate O-acyltransferase)
- APOA5 (apolipoprotein A5)
- PNLIP (pancreatic lipase)
- PLB1 (phospholipase B1)
- SLC27A1 (solute carrier family 27 member 1)
- DGAT2 (diacylglycerol O-acyltransferase 2)
- P4HB (prolyl 4-hydroxylase subunit beta)
- CPT2 (carnitine palmitoyltransferase 2)
- CD36 (CD36 molecule (CD36 blood group))
- APOA1 (apolipoprotein A1)
- DGAT1 (diacylglycerol O-acyltransferase 1)
- MOGAT1 (monoacylglycerol O-acyltransferase 1)
- CPT1B (carnitine palmitoyltransferase 1B)
- APOB (apolipoprotein B)
- CPT1A (carnitine palmitoyltransferase 1A)
- APOC3 (apolipoprotein C3)
- CEL (carboxyl ester lipase)
- LIPA (lipase A, lysosomal acid type)
- CES1 (carboxylesterase 1)
- CETP (cholesteryl ester transfer protein)
- LIPC (lipase C, hepatic type)
- APOE (apolipoprotein E)
- MGLL (monoglyceride lipase)
- LIPG (lipase G, endothelial type)
- PNLIPRP1 (pancreatic lipase related protein 1)
- APOA4 (apolipoprotein A4)
- LIPE (lipase E, hormone sensitive type)
- LPL (lipoprotein lipase)
- MTTP (microsomal triglyceride transfer protein)
